# Psub4

Organism: Caenorhabditis elegans
Source: WormBase anatomy annotations

Embryonic founder cell of germ line

Genes expressed here (31):
- inx-3 (Innexin-3): WBPaper00005835
- act-1 (Actin-1): WBPaper00002044
- sdz-36 (SKN-1 Dependent Zygotic transcript): WBPaper00024645
- mex-1 (C3H1-type domain-containing protein): WBPaper00002661
- znfx-1 (NFX1-type zinc finger-containing protein 1 homolog): WBPaper00054525
- mip-1 (HTH OST-type domain-containing protein): WBPaper00061596
- plp-1 (Transcriptional activator plp-1): WBPaper00032400
- sdz-33 (F-box associated domain-containing protein sdz-33): WBPaper00024645
- pal-1 (Homeobox protein pal-1): WBPaper00002573
- gpa-16 (Guanine nucleotide-binding protein alpha-16 subunit): WBPaper00005822
- nos-3 (Nanos-type domain-containing protein): WBPaper00003692
- mes-3 (Polycomb protein mes-3): WBPaper00005019
- scc-1 (Sister chromatid cohesion protein 1): WBPaper00005937
- sun-1 (Sun domain-containing protein 1): WBPaper00006526
- heri-1 (Chromo domain-containing protein): WBPaper00055642
- sdz-4 (F-box domain-containing protein): WBPaper00024645
- wago-4 (Argonaute protein wago-4): WBPaper00054525
- par-2 (RING-type domain-containing protein): WBPaper00002581
- meg-1 (Protein meg-1): WBPaper00031440
- mes-1 (Protein mes-1): WBPaper00004323
- unc-40 (Netrin receptor unc-40): WBPaper00002571
- par-1 (Serine/threonine-protein kinase par-1): WBPaper00002189
- mrg-1 (Mortality factor related protein 1): WBPaper00028985
- pkc-3 (Protein kinase C-like 3): WBPaper00059266
- mex-3 (Growth-regulating factor;K Homology domain-containing protein): WBPaper00002922
- spn-4 (RRM domain-containing protein): WBPaper00005822
- pos-1 (RNA-binding protein pos-1): WBPaper00004945
- pie-1 (Pharynx and intestine in excess protein 1): WBPaper00002527; WBPaper00003175
- lin-26 (Transcription factor lin-26): WBPaper00050698
- gld-1 (Female germline-specific tumor suppressor gld-1): WBPaper00002610
- tln-1 (FERM domain-containing protein;I/LWEQ domain-containing protein;Talin central domain-containing protein): WBPaper00050698

Identifier: WBbt:0004421
Parent terms: is a germline blastomere
